Relations of Homo sapiens PCDHB3 in MSigDB transcription factor motif sets, through Pathway Commons

PCDHB3 has its expression controlled by VSX1.